LHX2 human tf ARCHS4 coexpression
Homo sapiens, Enrichr library ARCHS4 TFs Coexp

Set type: genes whose expression correlates most with the named gene across public RNA-seq samples
Resource: http://amp.pharm.mssm.edu/archs4

Genes (299):
AC004019.10, AC005786.3, AC006461.2, AC007365.4, AC007881.4, AC008914.1, AC011753.6, AC015977.5, AC024060.1, AC069154.4, AC073657.1, AC074117.13, AC092933.3, AC096649.1, AC104843.3, AC133141.1, ADGRG1, AFDN, AL022237.3, AL645728.1, ANO8, APC2, ARK2C, AZIN2, BARHL2,
BRSK2, C1orf122, CABP7, CAMK2N2, CCDC181, CCDC74A, CCDC74B, CDH4, CDKN1C, CELF5, CELF6, CENPV, CFAP91, CHD7, CHST8, CNIH2, CTB-2L9.1, CTB-47B11.1, CTB-50L17.2, CTC-505O3.1, CTD-2073O6.1, CTD-2086L14.1, CTD-2218G20.1, CTD-2270N23.1, CTXN1,
DALRD3, DCC, DDAH2, DENND6B, DEXI, DMRTA2, DPYSL3, DPYSL4, DPYSL5, DRC5, DTX3, DYNLT2B, EFS, ELAVL3, ELAVL4, EMX1, EMX2, EOMES, FAM171A2, FBLL1, FEZF1, FEZF2, FIMP1, FKBP1B, FNDC5,
FOXG1, GAL3ST4, GAP43, GDAP1L1, GDF11, GDI1, GDPD1, GJD2, GNAZ, GNG4, GNG8, GPC2, GPM6A, GPR153, GTF2IP1, H3C9P, H3P36, H3P6, HES4, HMGB1P10, HNRNPA1P40, HSD11B1L, HSP90AB2P, IGSF21, IL17RD,
INA, INAFM1, INSM1, INSM2, ISLR2, KHDRBS3, KIF21B, KIF5C, KLHDC8B, KRT18P26, LDOC1, LEMD1, LENG9, LHX5, LHX9, LINGO1, LPAL2, LRRC4, LRRC4B, LRRC55, LY6H, LYLDT1, MAB21L3, MAGED4B, MAP1B,
MAP6, MARK4, METRN, MEX3A, MIDN, MMP24OS, MPP3, MTND3P25, MYO16, MYT1, NACAD, NAT14, NAV1, NCMAP, NDN, NDUFB11, NHLH1, NICOL1, NLGN1, NLN, NPIPA3, NPM1P29, NPM1P40, OSCP1, PAK5,
PALM, PCDHA13, PGM5P2, PHF14, PHF21B, POU3F3, PPDPF, PPP1R17, PRR36, RACK1, REC8, REEP2, RND2, RNF122, RP1-128O3.6, RP1-52D1.1, RP11-112N23.1, RP11-1264N5.1, RP11-147I11.1, RP11-157L10.1, RP11-195C7.2, RP11-20O24.4, RP11-216N21.2, RP11-227H15.7, RP11-255I10.1,
RP11-275I14.2, RP11-283C24.2, RP11-288E14.2, RP11-296O14.1, RP11-302F12.1, RP11-306I1.1, RP11-30B1.1, RP11-321C24.4, RP11-325O24.5, RP11-34P1.2, RP11-366M4.2, RP11-377K22.2, RP11-383G10.3, RP11-384C12.1, RP11-397E7.1, RP11-397P13.7, RP11-398J16.1, RP11-402J6.3, RP11-402L1.12, RP11-416L21.1, RP11-438P9.1, RP11-466F5.9, RP11-507E23.1, RP11-53I6.1, RP11-543B16.1,
RP11-543P15.1, RP11-55K22.2, RP11-61F5.1, RP11-67P15.1, RP11-6K23.1, RP11-793K1.1, RP11-796G6.1, RP11-83J16.3, RP11-83M16.1, RP11-94D20.1, RP11-9D8.1, RP3-393E18.1, RP3-399J4.2, RP4-535B20.2, RP4-631H13.5, RP4-785G19.2, RP5-1052M9.1, RP5-1097F14.1, RP5-828K20.1, RP5-878I13.1, RP5-882O7.1, RPL13, RPL13P, RPL17, RPL17P25,
RPL17P37, RPL21P10, RPL21P119, RPL21P13, RPL27AP8, RPL34P34, RPL36AP10, RPL36AP39, RPL36AP6, RPL37P25, RPL37P6, RPL3P4, RPS15A, RPS15AP11, RPS15AP12, RPS15AP38, RPS15AP40, RPS16P9, RPS17P1, RPS20P2, RPS23P5, RPS24P17, RPS24P18, RPS24P6, RPS27P14,
RPS27P15, RPS2P35, RPS2P7, RPS7P14, RPS7P3, RPSAP20, SBK1, SHF, SIX3, SLIT1, SMG9, SNRPFP1, SOBP, SORCS2, SOX12, SPINK9, SRPK2P1, SSBP3, STMN2, STMN4, SVBP, TBR1, TCAF1, TENM4, TMEM121B,
TMEM163, TRH, TSPAN18, TTC3, TTC9B, TUBA1A, UBE2R2, UCHL1, UNCX, UPF3AP3, VPS37D, WNT7B, ZC3H8, ZFHX2, ZFTA, ZIC1, ZIC4, ZNF605, ZNF608, ZNF618, ZNF775, ZNF804A, ZSCAN18, ZSCAN20
